Organism: Homo sapiens
Source: Harmonizome dataset Pathway Commons Protein-Protein Interactions
Set type: interacting protein
Association: protein-protein associations from low-throughput or high-throughput protein-protein interaction data
Measurement: association by data aggregation

Genes (2):
- UBC (ubiquitin C)
- EXOSC2 (exosome component 2)

Set: ST6GALNAC1
ST6 (alpha-N-acetyl-neuraminyl-2,3-beta-galactosyl-1,3)-N-acetylgalactosaminide alpha-2,6-sialyltransferase 1. Glycosylation of proteins affects cell-cell interaction, interactions with the matrix, and the functions of intracellular molecules. ST6GALNAC1 transfers a sialic acid, N-acetylneuraminic acid (NeuAc), in an alpha-2,6 linkage to O-linked GalNAc residues. The cancer-associated sialyl-Tn (sTn) antigen is formed by ST6GALNAC1-catalyzed sialylation of GalNAc residues on mucins (Ikehara et al., 1999 [PubMed 10536037]; Sewell et al., 2006 [PubMed 16319059]).[supplied by OMIM, Mar 2008] (NCBI Entrez Gene Database, 55808)
Link: http://www.ncbi.nlm.nih.gov/gene/55808
